Facial dysmorphism-developmental delay-behavioral abnormalities syndrome due to 10p11.21p12.31 microdeletion
Homo sapiens, Orphanet rare diseases and associated genes

A rare, genetic syndromic intellectual disability characterized by developmental delay, hypotonia, speech delay, mild to moderate intellectual disability, abnormal behavior (autistic, aggressive, hyperactive) and dysmorphic facial features, including synophrys or thick eyebrows, deep set eyes, bulbous nasal tip and full cheeks. Congenital heart and brain anomalies, visual and hearing impairment are also common.

Identifier: ORPHA:284169
Parent terms: is a Partial deletion of the short arm of chromosome 10 syndrome; is a WAC-related facial dysmorphism-developmental delay-behavioral abnormalities syndrome

Associated genes (1):
- WAC (WW domain containing adaptor with coiled-coil): role in the phenotype, PMID:21522184 PMID:26264232
